negative regulation of intrinsic apoptotic signaling pathway
Xenopus laevis, Gene Ontology annotations

Any process that stops, prevents or reduces the frequency, rate or extent of intrinsic apoptotic signaling pathway.

Identifier: GO:2001243
Synonyms: negative regulation of intrinsic apoptotic pathway; negative regulation of intrinsic apoptotic signalling pathway; negative regulation of mitochondrial-mediated apoptotic pathway
Parent terms: is a negative regulation of intracellular signal transduction; is a negative regulation of apoptotic signaling pathway; is a regulation of intrinsic apoptotic signaling pathway
Regulates: negatively regulates intrinsic apoptotic signaling pathway
Child terms with annotated genes: negative regulation of intrinsic apoptotic signaling pathway in response to DNA damage (2); negative regulation of endoplasmic reticulum stress-induced intrinsic apoptotic signaling pathway (2); negative regulation of intrinsic apoptotic signaling pathway by p53 class mediator (2)
Aspect: biological process
Evidence codes: IEA electronic annotation

Genes annotated directly (2):
- hyou1.L (hypoxia up-regulated 1 L homeolog): acts upstream of or within, IEA
- hyou1.S (hypoxia up-regulated 1 S homeolog): acts upstream of or within, IEA

Further genes annotated to more specific terms (4):
- triap1.L (TP53 regulated inhibitor of apoptosis 1 L homeolog)
- triap1.S (TP53 regulated inhibitor of apoptosis 1 S homeolog)
- syvn1.S (synoviolin 1 S homeolog)
- syvn1.L (synoviolin 1 L homeolog)
